Organism: Homo sapiens
Source: Human Phenotype Ontology gene annotations

Genes with this phenotype in their diseases (1):
- CBS (cystathionine beta-synthase): classic homocystinuria (OMIM:236200)

Phenotype: Reduced cystathionine beta-synthase activity in cultured fibroblasts
Activity of cystathionine beta-synthase (EC 4.2.1.22) below the lower limit of normal in cultured fibroblasts.
Identifier: HP:6000357
Parent terms: is a Abnormal enzyme activity in cultured fibroblasts
